# anterograde axonal transport

Organism: Drosophila melanogaster
Source: Gene Ontology annotations
Aspect: biological process
Evidence codes: IBA biological aspect of ancestor; IEP expression pattern; IMP mutant phenotype

The directed movement of organelles or molecules along microtubules from the cell body toward the cell periphery in nerve cell axons.

Genes annotated directly (7):
- Arl8 (ADP ribosylation factor-like 8): involved in, IMP PMID:30174114; IBA
- Arp1 (Actin-related protein 1): involved in, IMP PMID:17360970
- Kap3 (Kinesin associated protein 3): involved in, IMP PMID:16408306
- Klp64D (Kinesin-like protein at 64D): involved in, IMP PMID:16408306; IBA
- Klp68D (Kinesin-like protein at 68D): involved in, IMP PMID:16408306; IEP PMID:7525600
- Rab1 (Rab1): involved in, IMP PMID:24558258
- unc-104 (uncoordinated-104): involved in, IMP PMID:24558258; IMP PMID:30174114

Further genes annotated to more specific terms (7):
g, Sec5, Aplip1, Blos3, Khc, Miro, Liprin-alpha

Identifier: GO:0008089
Synonyms: anterograde axon cargo transport
Parent terms: is a axonal transport
Child terms with annotated genes: anterograde synaptic vesicle transport (5); anterograde axonal transport of mitochondrion (2); anterograde axonal protein transport (1)
